Organism: Danio rerio
Source: Alliance of Genome Resources curated wild-type expression
Aspect: zebrafish anatomy

Genes expressed here (44):
- cep20 (centrosomal protein 20): (Hatching:Long-pec, immunohistochemistry) PMID:30475641
- opn1lw1 (opsin 1 (cone pigments), long-wave-sensitive, 1): (Larval:Day 4, RNA in situ) PMID:9778497
- cdhr1a (cadherin related family member 1a): (Larval:Days 7-13, immunohistochemistry) PMID:41995082; (Larval:Day 5, immunohistochemistry) PMID:41995082
- ush2a (Usher syndrome 2A (autosomal recessive, mild)): (Larval:Day 5, immunohistochemistry) PMID:37313440; (Larval:Day 5, immunohistochemistry) PMID:29777677
- slc1a2b (solute carrier family 1 member 2b): (Adult, RNA in situ) PMID:28612046
- cacnb2b (calcium voltage-gated channel auxiliary subunit beta 2b): (Larval:Day 4, RNA in situ) PMID:19035348
- asic4b (acid sensing ion channel subunit family member 4b): (Adult, RNA in situ) PMID:25585988
- ift88 (intraflagellar transport 88 homolog): (Larval:Day 5, immunohistochemistry) PMID:20207966; (Larval:Day 4, immunohistochemistry) PMID:27681595
- opn1mw1 (opsin 1 (cone pigments), medium-wave-sensitive, 1): (Larval:Protruding-mouth, RNA in situ) PMID:28926578
- clul1 (clusterin like 1): (Larval:Day 4, RNA in situ) PMID:25434681
- opn1sw2 (opsin 1 (cone pigments), short-wave-sensitive 2): (Larval:Day 4, RNA in situ) PMID:9778497
- epb41l5 (erythrocyte membrane protein band 4.1 like 5): (Larval:Days 7-13, RNA in situ) PMID:17092952; (Adult, RNA in situ) PMID:17092952; 1 more
- nell2b (neural EGFL like 2b): (Larval:Day 4, RNA in situ) PMID:35691514; (Larval:Protruding-mouth, RNA in situ) PMID:35691514; 1 more
- pcdh15b (protocadherin-related 15b): (Larval:Day 5, immunohistochemistry) PMID:41995082
- aipl1 (AIP like 1 HSP90 co-chaperone): (Larval:Protruding-mouth, RNA in situ) PMID:28378769
- arr3b (arrestin 3b, retinal (X-arrestin)): (Adult, RNA in situ) PMID:21299656
- samd7 (sterile alpha motif domain containing 7): (Larval:Protruding-mouth, RNA in situ) PMID:39531499
- nr2e3 (nuclear receptor subfamily 2, group E, member 3): (Larval:Protruding-mouth, RNA in situ) PMID:26580854
- neurod1 (neuronal differentiation 1): (Hatching:Long-pec, RNA in situ) PMID:23747542
- poc5 (POC5 centriolar protein homolog (Chlamydomonas)): (Larval:Day 4, immunohistochemistry) PMID:29272404
- ehd1a (EH domain containing 1a): (Hatching:Long-pec, immunohistochemistry) PMID:25686250; (Larval:Protruding-mouth, immunohistochemistry) PMID:25686250
- crb2b: (Larval:Day 4, immunohistochemistry) PMID:17092952
- pals1a (protein associated with LIN7 1, MAGUK p55 family member a): (Adult, immunohistochemistry) PMID:19834027
- rp2 (RP2 activator of ARL3 GTPase): (Adult, immunohistochemistry) PMID:26034134
- rho (rhodopsin): (Hatching:Pec-fin, immunohistochemistry) PMID:11517263
- sagb (S-antigen; retina and pineal gland (arrestin) b): (Adult, immunohistochemistry) PMID:18655843
- sh2b2 (SH2B adaptor protein 2): (Larval:Day 4, RNA in situ) PMID:40915553; (Larval:Protruding-mouth, RNA in situ) PMID:40915553; 1 more
- slc1a2a (solute carrier family 1 member 2a): (Adult, RNA in situ) PMID:28612046; (Larval:Day 5, RNA in situ) PMID:28612046
- opn1sw1 (opsin 1 (cone pigments), short-wave-sensitive 1): (Larval:Protruding-mouth, RNA in situ) PMID:28926578
- ehd1b (EH domain containing 1b): (Hatching:Long-pec, immunohistochemistry) PMID:25686250; (Larval:Protruding-mouth, immunohistochemistry) PMID:25686250
- sh2b1 (SH2B adaptor protein 1): (Larval:Day 5, RNA in situ) PMID:40915553; (Larval:Day 4, RNA in situ) PMID:40915553
- crb1: (Larval:Day 4, immunohistochemistry) PMID:17092952
- ehd3 (EH domain containing 3): (Hatching:Long-pec, immunohistochemistry) PMID:25686250; (Larval:Protruding-mouth, immunohistochemistry) PMID:25686250
- cacna1fa (calcium voltage-gated channel subunit alpha1 Fa): (Adult, immunohistochemistry) PMID:24419318
- crb2a: (Larval:Day 4, immunohistochemistry) PMID:17092952; (Adult, RNA in situ) PMID:17092952; 1 more
- ift52 (intraflagellar transport 52 homolog (Chlamydomonas)): (Larval:Day 5, immunohistochemistry) PMID:20207966
- cplx4a (complexin 4a): (Hatching:Long-pec, immunohistochemistry) PMID:23658160; (Larval:Day 5, immunohistochemistry) PMID:20809954
- icn (ictacalcin): (Hatching:Long-pec, RNA-seq) PMID:41650465
- gnrhr4 (gonadotropin releasing hormone receptor 4): (Adult, RNA in situ) PMID:28400274
- dla (deltaA): (Segmentation:14-19 somites, RNA in situ) PMID:18550717
- crx (cone-rod homeobox): (Hatching:Long-pec, RNA in situ) PMID:28926578; (Larval:Protruding-mouth, RNA in situ) PMID:26580854; 1 more
- crb3b: (Larval:Day 4, immunohistochemistry) PMID:17092952
- stil (STIL centriolar assembly protein): (Adult, RT-PCR) PMID:23166330
- crb3a: (Larval:Day 4, immunohistochemistry) PMID:17092952

Further genes annotated to more specific terms (98):
gjd2b, vim, aldh1a2, pde6ha, grk1a, rx1, pafah1b1a, pde6gb, rcvrna, gucy2d, gnat2, rhol, gnb3b, pde6c, cep290, dre-mir-183, ctbp2a, opn4.1, egr1, pde6hb, grm6a, gngt1, gnb1a, capn5b, impdh1a,
dync1h1, get1, thrb, slc7a14a, pde6ga, syt5a, cc2d2a, ctbp2l, mdka, gngt2a, rbp3, ly6pge, gnb1b, synj1, kif3a, six6a, six3a, pde6a, rcvrn3, gjd2a, tbx2b, bbs4, six7, eys, opn1mw2,
pals1b, kif17, drd4a, gamt, cxxc1b, ninl, capn5a, gatd3l, aipl2, eml1, unc119a2, emc3, syne2a, opn1lw2, otx2b, dre-mir-96, clocka, ubap1lb, adgrv1, si:ch211-185a18.2, grk7b, rx2, inpp5kb, pdzd7a, inaa,
unc119c, grm6b, six6b, gnat1, grk1b, pafah1b1b, llgl2, cdipt, unc119a1, gngt2b, six3b, per3, grk7a, slc6a8, foxq2, gja8a, drd4b, guca1c, cadm2b, arr3a, pitpnb, pde6b, guca1d

Structure: photoreceptor cell
A cell specialized to detect and transduce light.
Identifier: ZFA:0009127
Synonyms: photoreceptor cells
Parent terms: is a receptor cell (sensu Animalia)
Child terms with annotated genes: eye photoreceptor cell (122); visible light photoreceptor cell (11); UV sensitive photoreceptor cell (2)
